actin filament
Homo sapiens, Harmonizome dataset COMPARTMENTS Experimental Protein Localization Evidence Scores

A filamentous structure formed of a two-stranded helical polymer of the protein actin and associated proteins. Actin filaments are a major component of the contractile apparatus of skeletal muscle and the microfilaments of the cytoskeleton of eukaryotic cells. The filaments, comprising polymerized globular actin molecules, appear as flexible structures with a diameter of 5-9 nm. They are organized into a variety of linear bundles, two-dimensional networks, and three dimensional gels. In the cytoskeleton they are most highly concentrated in the cortex of the cell just beneath the plasma membrane. (Gene Ontology, GO_0005884)

Set type: cellular component
Association: protein-cellular component associations by integrating evidence from experimental studies
Measurement: association by data aggregation

Genes (187):
SEPTIN9, SEPTIN7, FLNA, FHL2, SEPTIN2, LIMA1, PDLIM7, FABP2, WDR93, CALD1, ACTN4, ACTN1, LUZP1, CLK4, MARCHF7, VSTM2L, FRMD1, SLC25A48, DRC9, NPM3, H1-0, NIBAN2, SLC46A3, PDLIM4, DHDH,
PDLIM5, WDR35, CROCC, YOD1, LMO7, AVEN, MAD1L1, DBN1, RTN4R, STX6, STX8, WWC3, TRUB1, FAM216A, BFSP1, SLC3A2, CTDP1, MFSD6, LRCH1, ARHGAP33, SLC16A3, FNDC7, CNN3, SNAP25, ZNF185,
MARCKSL1, UBE2K, PSTK, ZNF74, CWC25, TRNAU1AP, LPIN2, ANO7, BCO2, SH3BP2, STRN3, PRKRIP1, RAI14, CARNMT1, FMO3, TMOD3, TGIF1, PARVA, SEPTIN10, CNNM4, MYH9, TRPC7, TNNC1, BZW2, MRPL34,
GSN, ERBB3, TARS1, EIF2B4, ARAP2, ATP6V1H, SEPTIN3, CFAP119, SEPTIN5, FGD4, ZNF174, MPRIP, TAGLN2, RNF25, PODXL, CENPB, ICE1, PRSS12, TMEM17, UQCC1, TLE1, JTB, KCNK6, MRPS10, APBB3,
SYNPO, TEKT5, TEKT2, NFATC2, P2RX4, RTRAF, ZNF846, NEGR1, NPFFR2, PLAT, NMT1, GANC, PSMD1, TCTN1, PRAMEF12, LHFPL2, WDR47, ENOX2, KNTC1, SCNN1D, YWHAG, ACTN2, GPR142, EXD3, CDC42EP4,
CDC42EP1, GPATCH2, DENND2B, LRIF1, PSMB3, ALG2, NOTCH3, SIGLEC10, XIRP1, TMTC2, FCHSD2, NCOA5, LSM6, FSD1L, ANAPC7, KCTD17, CRTAP, CTPS1, SMTN, COPB2, PSMD9, KLHL23, RPRD2, FLNB, DDX59,
ZC2HC1A, TAS2R42, EIF4EBP2, STAG2, CLEC16A, INTS6, KANSL1, ZNF768, SSH3, STRN, DHRSX, AMIGO3, NFE2, PPP1R12B, PPP1R12A, PGM1, LRRFIP2, ZFP62, TAF5, TMEM186, LYSMD4, DFFA, WASHC3, APOB, PHC3,
FAM53A, CEP72, NTAN1, SVIL, SZT2, NCAPG, DDX10, LCP1, ERAL1, ZC3H4, SHLD2, RPA1
